# Mouse Motor Cortex-cluster-Enpp6+ Oligodendrocyte 2

Organism: Mus musculus
Source: Enrichr library Azimuth 2023
Set type: marker genes of a cell type
Resource: https://azimuth.hubmapconsortium.org/

Genes (9):
Stk32a Inava Ctss C1qa Hexb Neu4 Inpp5d Tgfbr1 Enpp6
